GO term: deoxyribonucleoside triphosphate catabolic process
Species: Rattus norvegicus
Database: Gene Ontology annotations
Description: The chemical reactions and pathways resulting in the breakdown of a deoxyribonucleoside triphosphate, a compound consisting of a nucleobase linked to a deoxyribose sugar esterified with triphosphate on the sugar.
Identifier: GO:0009204
Synonyms: deoxyribonucleoside triphosphate breakdown; deoxyribonucleoside triphosphate catabolism; deoxyribonucleoside triphosphate degradation
Parent terms: is a nucleotide catabolic process; is a deoxyribonucleoside triphosphate metabolic process; is a deoxyribose phosphate catabolic process
Child terms with annotated genes: dGTP catabolic process (2); dCTP catabolic process (1); dITP catabolic process (1); dATP catabolic process (2); dUTP catabolic process (1)
Aspect: biological process
Evidence codes: IEA electronic annotation

Genes annotated directly (1):
- Itpa (inosine triphosphatase): involved in, IEA

Further genes annotated to more specific terms (6):
Samhd1, Dctpp1, Nudt16, Ada, Dut, Nudt15
